Relations of Homo sapiens KRT8 in curated interaction databases, through Pathway Commons

KRT8 interacts with AAR2 (BioGRID) [PMID 28515276]; ABI2 (DIP) [PMID 24357318]; ACADVL (HPRD) [PMID 16212417]; ACTB (HPRD) [PMID 16212417, 16944923]; ACTG1 (HPRD) [PMID 16212417]; ACTG2 (HPRD) [PMID 16212417]; ACTN4 (HPRD) [PMID 16212417, 16944923]; ADAM12 (IntAct/BioGRID) [PMID 30021884]; AGR2 (BioGRID) [PMID 30575818]; AHCTF1 (IntAct/BioGRID) [PMID 30021884]; AKAP11 (BioGRID) [PMID 34079125]; AKAP9 (BioGRID) [PMID 34079125]; ALB (HPRD) [PMID 16212417]; ALG13 (BioGRID) [PMID 34079125]; ALMS1 (BioGRID) [PMID 34079125]; ANKHD1 (BioGRID) [PMID 34079125]; ANKRD26 (BioGRID) [PMID 34079125]; ANKRD28 (BioGRID) [PMID 34079125]; ANKRD52 (BioGRID) [PMID 34079125]; ANP32B (HPRD) [PMID 16212417]; ANXA1 (BioGRID/HPRD) [PMID 9459484]; ANXA2 (BioGRID) [PMID 35977942]; ANXA6 (HPRD) [PMID 16944923]; AP3B1 (IntAct/BioGRID) [PMID 30021884]; APC (BioGRID) [PMID 34079125].
KRT8 interacts with APEX1 (BioGRID) [PMID 19188445]; AR (BioGRID) [PMID 32814769]; ARFGEF1 (IntAct/BioGRID) [PMID 30021884]; ARHGAP21 (BioGRID) [PMID 34079125]; ARHGEF12 (BioGRID) [PMID 34079125]; ARIH2 (BioGRID) [PMID 31253590]; ARPC1B (BioGRID) [PMID 36380368]; ASB12 (BioGRID) [PMID 24337577]; ATF2 (BIND/IntAct/BioGRID) [PMID 15546613, 22304920]; ATN1 (IntAct) [PMID 32814053]; ATP2A2 (DIP) [PMID 24357318]; ATP5F1B (BioGRID) [PMID 34079125]; BAP1 (BioGRID) [PMID 35446349]; BCL6 (BIND) [PMID 15531890]; BICD2 (BioGRID) [PMID 34079125]; BIRC6 (BioGRID) [PMID 34079125]; BMI1 (IntAct/BioGRID) [PMID 34316702]; BRK1 (DIP) [PMID 24357318]; BSG (BioGRID) [PMID 28117675]; BTF3 (BioGRID) [PMID 33644029]; BUB1B (BioGRID) [PMID 34079125]; BYSL (IntAct/BioGRID/HPRD) [PMID 9560222]; C1QBP (HPRD) [PMID 16212417]; C2orf78 (IntAct/BioGRID) [PMID 30021884]; CAD (BioGRID) [PMID 34079125].
KRT8 interacts with CAMSAP1 (BioGRID) [PMID 34079125]; CAMSAP2 (BioGRID) [PMID 34079125]; CAMSAP3 (BioGRID) [PMID 34079125]; CAPZA2 (BioGRID) [PMID 34079125]; CASP1 (BioGRID) [PMID 27234655]; CAV1 (BioGRID) [PMID 20808760]; CCDC138 (BioGRID) [PMID 34079125]; CCDC14 (BioGRID) [PMID 34079125]; CCDC18 (BioGRID) [PMID 34079125]; CCDC22 (BioGRID) [PMID 34079125]; CCDC71 (IntAct/BioGRID) [PMID 30021884]; CCDC77 (BioGRID) [PMID 34079125]; CCND1 (BioGRID) [PMID 21654808]; CCP110 (BioGRID) [PMID 34079125]; CCSER2 (BioGRID) [PMID 34079125]; CD4 (IntAct/BioGRID) [PMID 30021884]; CDH1 (BioGRID/HPRD) [PMID 16212417]; CDIPT (DIP) [PMID 24357318]; CDK5RAP2 (BioGRID) [PMID 34079125]; CDK9 (BioGRID) [PMID 26209609]; CDR2 (BioGRID) [PMID 34079125]; CDR2L (BioGRID) [PMID 34079125]; CENPJ (BioGRID) [PMID 34079125]; CEP131 (BioGRID) [PMID 34079125]; CEP152 (BioGRID) [PMID 34079125].
KRT8 interacts with CEP162 (BioGRID) [PMID 34079125]; CEP192 (BioGRID) [PMID 34079125]; CEP350 (BioGRID) [PMID 34079125]; CEP44 (BioGRID) [PMID 34079125]; CEP55 (BioGRID) [PMID 34079125]; CEP57 (IntAct/BioGRID) [PMID 32296183]; CEP72 (BioGRID) [PMID 34079125]; CEP85 (BioGRID) [PMID 34079125]; CEP89 (BioGRID) [PMID 34079125]; CEP97 (BioGRID) [PMID 34079125]; CEPT1 (BioGRID) [PMID 34079125]; CFAP184 (IntAct/BioGRID) [PMID 30021884]; CFTR (IntAct) [PMID 22038833, 36012204]; CHD3 (BioGRID) [PMID 28977666]; CLASP1 (BioGRID) [PMID 34079125]; CLK1 (BioGRID) [PMID 26167880]; CLN5 (IntAct/BioGRID) [PMID 17353931]; CLUH (BioGRID) [PMID 34079125]; CNOT1 (BioGRID) [PMID 34079125]; CNTROB (BioGRID) [PMID 34079125]; COG4 (BioGRID) [PMID 34079125]; CREBBP (BIND) [PMID 15616580]; CRK (BioGRID) [PMID 19380743]; CRYBG1 (BioGRID) [PMID 34079125]; CRYBG3 (BioGRID) [PMID 34079125].
KRT8 interacts with CSPP1 (BioGRID) [PMID 34079125]; CTNNA1 (HPRD) [PMID 16212417]; CTNNB1 (HPRD) [PMID 16212417]; CUL3 (BioGRID) [PMID 35563538]; CUX1 (IntAct/BioGRID) [PMID 30021884]; CYFIP1 (DIP) [PMID 24357318]; CYLD (BioGRID) [PMID 27591049, 34079125]; DCDC1 (IntAct/BioGRID) [PMID 30021884]; DDX24 (BioGRID) [PMID 35864588]; DEDD (HPRD) [PMID 12235123]; DENND4A (BioGRID) [PMID 34079125]; DERL2 (BioGRID) [PMID 36045259]; DIAPH3 (BioGRID) [PMID 34079125]; DLG5 (BioGRID) [PMID 34079125]; DMD (IntAct/HPRD) [PMID 16000376]; DNAJB6 (IntAct) [PMID 10954706]; DNMBP (BioGRID) [PMID 34079125]; DOCK4 (BioGRID) [PMID 34079125]; DOCK7 (BioGRID) [PMID 34079125]; DPP4 (BioGRID) [PMID 34709727]; DSP (DIP/BioGRID) [PMID 9261168, 34079125]; DST (DIP) [PMID 24357318]; DTNA (BioGRID) [PMID 34079125]; DVL1 (BioGRID) [PMID 34079125]; E2F1 (BIND) [PMID 11799066, 11799067].
KRT8 interacts with E2F4 (BIND) [PMID 11799066, 11799067, 15525513, 15782160]; EED (BioGRID) [PMID 24457600]; EFTUD2 (BioGRID) [PMID 28515276]; EGFR (HPRD) [PMID 12577067]; EIF3F (BioGRID) [PMID 31527668]; EIF4ENIF1 (BioGRID) [PMID 34079125]; ELP1 (BioGRID) [PMID 34079125]; ELP3 (BIND) [PMID 15616580]; ENTR1 (BioGRID) [PMID 34079125]; EPPK1 (BioGRID) [PMID 34079125]; ERC1 (BioGRID) [PMID 34079125]; ESR1 (BioGRID) [PMID 20348541]; ESYT2 (BioGRID) [PMID 34079125]; EYA4 (BioGRID) [PMID 34079125]; EZR (BioGRID) [PMID 25113562]; F11 (IntAct/BioGRID) [PMID 30021884]; FAF1 (BioGRID) [PMID 28443643]; FAF2 (IntAct/BioGRID) [PMID 22119785]; FAM193A (BioGRID) [PMID 34079125]; FAM83B (BioGRID) [PMID 34079125]; FAM83H (BioGRID) [PMID 34079125]; FARSA (BioGRID) [PMID 34079125]; FAS (BioGRID) [PMID 25113562]; FBXO25 (BioGRID) [PMID 23940030]; FBXO6 (BioGRID) [PMID 32409323].
KRT8 interacts with FGD5 (BioGRID) [PMID 33762435]; FGFR3 (IntAct/BioGRID/HPRD) [PMID 16169070]; FKBP4 (BioGRID) [PMID 34079125]; FLNA (HPRD) [PMID 16944923]; FN1 (BioGRID) [PMID 19738201]; FOXO3 (BIND) [PMID 15084260]; FZR1 (BioGRID) [PMID 33306668]; GDPD4 (IntAct/BioGRID) [PMID 30021884]; GFAP (BioGRID) [PMID 34079125]; GIT2 (BioGRID) [PMID 34079125]; GLI1 (BioGRID) [PMID 31462707]; GLMN (BioGRID) [PMID 34079125]; GOLGA3 (BioGRID) [PMID 34079125]; GPR37 (IntAct/BioGRID) [PMID 30021884]; GRB2 (IntAct/BioGRID) [PMID 12577067, 20936779]; GRIPAP1 (BioGRID) [PMID 34079125]; H2AC4 (BioGRID) [PMID 27248496]; H2AC8 (BioGRID) [PMID 27248496]; H2BC3 (BioGRID) [PMID 27248496]; H3-3A (BIND) [PMID 15616580]; H3-3B (BIND) [PMID 15616580]; H3-4 (BIND) [PMID 16025112]; H4C1 (BIND/BioGRID) [PMID 15616580, 27248496]; H4C11 (BIND/BioGRID) [PMID 15616580, 27248496]; H4C12 (BIND/BioGRID) [PMID 15616580, 27248496].
KRT8 interacts with H4C13 (BIND/BioGRID) [PMID 15616580, 27248496]; H4C14 (BIND/BioGRID) [PMID 15616580, 27248496]; H4C15 (BIND/BioGRID) [PMID 15616580, 27248496]; H4C16 (BIND/BioGRID) [PMID 15616580, 27248496]; H4C2 (BIND/BioGRID) [PMID 15616580, 27248496]; H4C3 (BIND/BioGRID) [PMID 15616580, 27248496]; H4C4 (BIND/BioGRID) [PMID 15616580, 27248496]; H4C5 (BIND/BioGRID) [PMID 15616580, 27248496]; H4C6 (BIND/BioGRID) [PMID 15616580, 27248496]; H4C8 (BIND/BioGRID) [PMID 15616580, 27248496]; H4C9 (BIND/BioGRID) [PMID 15616580, 27248496]; HAUS3 (BioGRID) [PMID 34079125]; HAUS4 (BioGRID) [PMID 34079125]; HAUS5 (BioGRID) [PMID 34079125]; HAUS7 (BioGRID) [PMID 34079125]; HAUS8 (BioGRID) [PMID 34079125]; HDAC6 (BioGRID) [PMID 35676659]; HECTD1 (BioGRID) [PMID 34079125]; HELZ (BioGRID) [PMID 34079125]; HEXIM1 (BioGRID) [PMID 29845934]; HSP90AA1 (HPRD) [PMID 16212417]; HSPA1A (HPRD) [PMID 16212417]; HSPA1B (HPRD) [PMID 16212417]; HSPA2 (BioGRID) [PMID 33961781]; HSPA4L (IntAct/BioGRID) [PMID 17353931].
KRT8 interacts with HSPA5 (BioGRID/HPRD) [PMID 9409741, 16212417]; HSPA8 (BioGRID) [PMID 33961781]; HSPA9 (HPRD) [PMID 16212417]; HSPD1 (HPRD) [PMID 16212417]; IFT57 (BioGRID) [PMID 34079125]; IFT74 (BioGRID) [PMID 34079125]; IGFBP3 (BioGRID) [PMID 30725116]; IKBKG (IntAct/BioGRID) [PMID 20098747, 21988832]; INA (BioGRID) [PMID 34079125]; INSIG1 (BioGRID) [PMID 32322062]; INSIG2 (BioGRID) [PMID 32322062]; IPO8 (BioGRID) [PMID 34079125]; IPO9 (BioGRID) [PMID 34079125]; IQCB1 (BioGRID) [PMID 21565611]; IRAK3 (IntAct/BioGRID) [PMID 30021884]; ITGA4 (BioGRID) [PMID 22623428]; ITPR3 (IntAct/BioGRID) [PMID 30021884]; JUN (BIND) [PMID 15546613]; KIAA0753 (BioGRID) [PMID 34079125]; KIAA1671 (BioGRID) [PMID 34079125]; KIF14 (BioGRID) [PMID 34079125]; KIF15 (BioGRID) [PMID 34079125]; KIF16B (BioGRID) [PMID 34079125]; KIF7 (BioGRID) [PMID 34079125]; KIFBP (BioGRID) [PMID 34079125].
KRT8 interacts with KLC4 (BioGRID) [PMID 34079125]; KMT2A (BIND) [PMID 15960974]; KNSTRN (BioGRID) [PMID 34079125]; KPNA2 (BioGRID) [PMID 21988832]; KRT1 (BioGRID/HPRD) [PMID 16212417, 16944923, 34079125]; KRT10 (HPRD) [PMID 16944923]; KRT13 (IntAct/BioGRID) [PMID 25416956]; KRT15 (IntAct/BioGRID) [PMID 25416956, 32296183]; KRT16 (IntAct/BioGRID) [PMID 32296183]; KRT17 (IntAct/BioGRID) [PMID 9630597, 29859926, 30021884]; KRT18 (IntAct/DIP/BioGRID/HPRD) [PMID 8576158, 9560222, 9630597, 10852826, 10954706, 11684708 and 8 more]; KRT19 (IntAct/DIP/BioGRID) [PMID 24357318, 32296183, 34079125]; KRT24 (IntAct/BioGRID) [PMID 32296183]; KRT25 (IntAct/BioGRID) [PMID 32296183]; KRT27 (IntAct/BioGRID) [PMID 32296183]; KRT28 (IntAct/BioGRID) [PMID 32296183]; KRT31 (IntAct/BioGRID) [PMID 25416956, 32296183]; KRT33B (IntAct/BioGRID) [PMID 32296183]; KRT34 (IntAct/BioGRID) [PMID 32296183]; KRT35 (IntAct/BioGRID) [PMID 32296183]; KRT36 (IntAct/BioGRID) [PMID 32296183]; KRT38 (IntAct/BioGRID) [PMID 25416956, 29892012, 31515488, 32296183]; KRT40 (IntAct/BioGRID) [PMID 25416956, 32296183]; KRT9 (HPRD) [PMID 16212417]; LCP1 (DIP) [PMID 24357318].
KRT8 interacts with LCP2 (IntAct/BioGRID) [PMID 30021884]; LILRB3 (IntAct) [PMID 26769854]; LIMA1 (DIP) [PMID 24357318]; LIMD1 (BioGRID) [PMID 34079125]; LINC01554 (BioGRID) [PMID 30809309]; LMNA (HPRD) [PMID 16212417]; LRP8 (IntAct/BioGRID) [PMID 30021884]; LRRC49 (BioGRID) [PMID 34079125]; LRRK2 (IntAct) [PMID 31046837]; LSG1 (IntAct/BioGRID) [PMID 30021884]; LTN1 (BioGRID) [PMID 34079125]; LZTS2 (BioGRID) [PMID 34079125]; MAP7 (BioGRID) [PMID 34079125]; MAPK1 (BioGRID/HPRD) [PMID 11788583]; MAPK14 (BioGRID/HPRD) [PMID 11788583, 25113562]; MAPK3 (HPRD) [PMID 11788583]; MAPK8 (BioGRID/HPRD) [PMID 11781324, 11788583]; MAPRE1 (BioGRID) [PMID 34079125]; MEIKIN (IntAct/BioGRID) [PMID 30021884]; MEPCE (BioGRID) [PMID 29845934]; METTL14 (IntAct/BioGRID) [PMID 29507755]; MIA3 (BioGRID) [PMID 34079125]; MPHOSPH9 (BioGRID) [PMID 34079125]; MTCL1 (BioGRID) [PMID 34079125]; MTCL2 (BioGRID) [PMID 34079125].
KRT8 interacts with MTRF1 (IntAct/BioGRID) [PMID 30021884]; MYC (BIND/BioGRID) [PMID 12857727, 35013218]; MYH1 (IntAct/BioGRID) [PMID 30021884]; MYO18A (DIP) [PMID 24357318]; N4BP2 (BioGRID) [PMID 34079125]; NAA10 (IntAct/BioGRID) [PMID 30021884]; NAV1 (BioGRID) [PMID 34079125]; NBR1 (BioGRID) [PMID 34079125]; NCKAP1 (DIP) [PMID 24357318]; NCOR1 (BIND) [PMID 15531890]; NCOR2 (BIND) [PMID 15531890]; NDC80 (BioGRID) [PMID 34079125]; NEFM (BioGRID) [PMID 34079125]; NEK6 (IntAct/BioGRID) [PMID 32296183]; NES (IntAct/BioGRID) [PMID 30021884, 34079125]; NEUROD2 (IntAct/BioGRID) [PMID 30021884]; NHSL1 (DIP) [PMID 24357318]; NIN (BioGRID) [PMID 28718761, 34079125]; NINL (BioGRID) [PMID 26485645]; NIPSNAP2 (HPRD) [PMID 16212417]; NLN (IntAct/BioGRID) [PMID 30021884]; NOS2 (BioGRID) [PMID 23438482]; NRBF2 (BioGRID) [PMID 34079125]; NUF2 (BioGRID) [PMID 34079125]; NUP107 (BioGRID) [PMID 34079125].
KRT8 interacts with NUP188 (BioGRID) [PMID 34079125]; NUP205 (BioGRID) [PMID 34079125]; NUP62 (BioGRID) [PMID 34079125]; NUP88 (BioGRID) [PMID 34079125]; NUP93 (BioGRID) [PMID 34079125]; NUPR1 (BioGRID) [PMID 32780723]; OBSL1 (BioGRID) [PMID 31343991]; OFD1 (BioGRID) [PMID 34079125]; OGT (BioGRID) [PMID 32994395]; OTUD4 (IntAct/BioGRID) [PMID 19615732]; OVCH1 (IntAct/BioGRID) [PMID 30021884]; PAN2 (BioGRID) [PMID 23398456]; PASK (IntAct) [PMID 21418524]; PATL1 (BioGRID) [PMID 34079125]; PCDH7 (BioGRID) [PMID 36762613]; PCNT (BioGRID) [PMID 34079125]; PDZRN3 (BioGRID) [PMID 34079125]; PEX5 (BioGRID) [PMID 34079125]; PEX5L (IntAct/BioGRID) [PMID 30021884]; PHC3 (IntAct/BioGRID) [PMID 30021884]; PHLPP1 (BioGRID) [PMID 33397691]; PIBF1 (BioGRID) [PMID 34079125]; PIH1D1 (BioGRID) [PMID 28515276]; PIK3C2A (DIP) [PMID 24357318]; PIPOX (HPRD) [PMID 16212417].
KRT8 interacts with PITX1 (BIND) [PMID 15960973]; PIWIL2 (BioGRID) [PMID 25113562]; PJA2 (BioGRID) [PMID 34079125]; PKD1 (HPRD) [PMID 11581269]; PKP1 (IntAct/BioGRID/HPRD) [PMID 10852826]; PKP2 (IntAct) [PMID 10852826]; PLAT (BioGRID/HPRD) [PMID 9988531]; PLEC (IntAct/BioGRID/HPRD) [PMID 16944923, 30021884, 34079125]; PLEKHA5 (BioGRID) [PMID 34079125]; PLEKHG1 (BioGRID) [PMID 34079125]; PLK1 (BioGRID) [PMID 34079125]; PNN (BioGRID/HPRD) [PMID 10809736]; POLR2E (HPRD) [PMID 16212417]; POU2F1 (BioGRID) [PMID 27465491]; PPEF2 (IntAct/BioGRID) [PMID 27880917]; PPL (IntAct/BioGRID) [PMID 12366696, 22841549]; PPP1R13B (BioGRID) [PMID 34079125]; PPP1R9B (BioGRID) [PMID 34079125]; PPP6C (IntAct/BioGRID) [PMID 27880917]; PPP6R1 (BioGRID) [PMID 34079125]; PPP6R2 (BioGRID) [PMID 34079125]; PRKCE (BioGRID) [PMID 1374067]; PRKN (BioGRID) [PMID 35256949]; PRPF8 (BioGRID) [PMID 28515276]; PRPH (BioGRID) [PMID 33961781, 34079125].
KRT8 interacts with PRR22 (IntAct) [PMID 30021884]; PSMC3 (BioGRID) [PMID 34079125]; PSMC4 (BioGRID) [PMID 34079125]; PTPN1 (IntAct) [PMID 24003221]; PTPN14 (BioGRID) [PMID 34079125]; PUM1 (BioGRID) [PMID 34079125]; QRSL1 (IntAct/BioGRID) [PMID 21900206]; RABEP1 (BioGRID) [PMID 34079125]; RAF1 (HPRD) [PMID 15314064]; RAPGEF6 (BioGRID) [PMID 34079125]; RBL2 (BIND) [PMID 15525513]; RCHY1 (BioGRID) [PMID 19282868]; RMND5A (BioGRID) [PMID 29911972]; RNF208 (BioGRID) [PMID 31862882]; RNF31 (BioGRID) [PMID 27545878]; RNF38 (BioGRID) [PMID 35568845]; RPAP2 (BioGRID) [PMID 34079125]; RPGRIP1L (BioGRID) [PMID 34079125]; SCYL2 (BioGRID) [PMID 34079125]; SEC16A (BioGRID) [PMID 34079125]; SEC23IP (BioGRID) [PMID 34079125]; SEL1L (BioGRID) [PMID 36045259]; SEPTIN10 (BioGRID) [PMID 34079125]; SERPINA1 (BioGRID) [PMID 36045259]; SET (HPRD) [PMID 16212417].
KRT8 interacts with SF3B3 (BioGRID) [PMID 34079125]; SFN (IntAct/BioGRID) [PMID 36931259]; SIPA1L1 (BioGRID) [PMID 34079125]; SIPA1L2 (BioGRID) [PMID 34079125]; SIPA1L3 (BioGRID) [PMID 34079125]; SIRT2 (BioGRID) [PMID 34079125]; SMARCA4 (BIND) [PMID 15616580]; SMARCA5 (BIND) [PMID 15616580]; SMG1 (BioGRID) [PMID 34079125]; SMG7 (BioGRID) [PMID 34079125]; SNRNP70 (BioGRID) [PMID 29802200]; SOX2 (BioGRID) [PMID 34732716]; SP1 (BIND) [PMID 15550242]; SPAG5 (BioGRID) [PMID 34079125]; SPICE1 (BioGRID) [PMID 34079125]; SPTAN1 (HPRD) [PMID 16944923]; SQSTM1 (BioGRID) [PMID 34079125]; SSRP1 (BIND) [PMID 15616580]; SSX2IP (BioGRID) [PMID 34079125]; STAM2 (BioGRID) [PMID 22939629]; STAT5A (BIND) [PMID 15735688]; STRN4 (BioGRID) [PMID 34079125]; STXBP4 (BioGRID) [PMID 34079125]; SUMO2 (BioGRID) [PMID 32786267]; SYNJ1 (BioGRID) [PMID 34079125].
KRT8 interacts with SYNM (BioGRID) [PMID 34079125]; SYVN1 (BioGRID) [PMID 36045259]; TADA2A (BioGRID) [PMID 20508642]; TBC1D2B (BioGRID) [PMID 34079125]; TBC1D31 (BioGRID) [PMID 34079125]; TBC1D4 (BioGRID) [PMID 34079125]; TBK1 (BioGRID) [PMID 34079125]; TBKBP1 (BioGRID) [PMID 34079125]; TCHP (BioGRID/HPRD) [PMID 15731013, 34079125]; TES (BioGRID) [PMID 28378594]; TFG (HPRD) [PMID 16212417]; TFIP11 (IntAct/BioGRID) [PMID 25416956]; TGM2 (HPRD) [PMID 16212417]; THADA (BioGRID) [PMID 34079125]; TIMM50 (DIP) [PMID 24357318]; TJP1 (IntAct/BioGRID/HPRD) [PMID 16944923]; TNF (BioGRID) [PMID 27545878]; TNIP1 (BioGRID) [PMID 34079125]; TNIP2 (BioGRID) [PMID 27609421]; TNRC6A (BioGRID) [PMID 34079125]; TNRC6B (BioGRID) [PMID 34079125]; TNRC6C (BioGRID) [PMID 34079125]; TP53 (BIND/BioGRID) [PMID 15735750, 15897882, 16009130, 34079125]; TRADD (IntAct) [PMID 11684708]; TRAF6 (BioGRID) [PMID 27586056].
KRT8 interacts with TRAPPC11 (IntAct/BioGRID) [PMID 30021884]; TRIM36 (BioGRID) [PMID 34079125]; TRIM37 (BioGRID) [PMID 33194618]; TRIM54 (BioGRID) [PMID 31391242]; TRIP11 (BioGRID) [PMID 34079125]; TRIP13 (BioGRID) [PMID 34079125]; TRO (IntAct/HPRD) [PMID 9560222]; TROAP (IntAct/BioGRID) [PMID 9560222]; TTC3 (BioGRID) [PMID 34079125]; TTC33 (IntAct/BioGRID) [PMID 30021884]; TTLL5 (BioGRID) [PMID 34079125]; TTN (IntAct/BioGRID) [PMID 30021884]; TUBA1C (HPRD) [PMID 16944923]; TUBB (HPRD) [PMID 16944923]; TUBB2A (BioGRID) [PMID 34079125]; TUBB4A (HPRD) [PMID 16944923]; TXNL1 (BioGRID) [PMID 34079125]; UACA (IntAct/BioGRID) [PMID 30021884]; UBASH3B (BioGRID) [PMID 19380743]; UBR4 (BioGRID) [PMID 34079125]; UNK (BioGRID) [PMID 34079125]; USP32 (IntAct/BioGRID) [PMID 19615732]; USP53 (BioGRID) [PMID 35654790]; USP9X (BioGRID) [PMID 34079125]; VCAM1 (IntAct/BioGRID) [PMID 19738201, 22623428].
KRT8 interacts with VCP (BioGRID) [PMID 35562734]; VIM (IntAct/BioGRID/HPRD) [PMID 15846844, 16944923, 30021884, 34079125]; VIRMA (BioGRID) [PMID 29507755]; VPS53 (BioGRID) [PMID 34079125]; WASF1 (DIP) [PMID 24357318]; WASF2 (DIP) [PMID 24357318]; WASF3 (DIP) [PMID 24357318]; WBP2 (BioGRID) [PMID 27578003]; WDCP (BioGRID) [PMID 34079125]; WDR5 (BioGRID) [PMID 33022573]; WDR6 (BioGRID) [PMID 34079125]; WDR62 (BioGRID) [PMID 34079125]; WDR76 (BioGRID) [PMID 27248496, 31353912]; XPOT (BioGRID) [PMID 34079125]; XRCC5 (HPRD) [PMID 16212417]; YBX1 (IntAct) [PMID 23986595]; YTHDF3 (BioGRID) [PMID 34079125]; YWHAB (IntAct/BioGRID) [PMID 36931259]; YWHAE (IntAct/BioGRID) [PMID 34079125, 36931259]; YWHAG (IntAct/BioGRID) [PMID 36931259]; YWHAH (IntAct/BioGRID) [PMID 36931259]; YWHAQ (IntAct/BioGRID) [PMID 20618440, 36931259]; YWHAZ (IntAct/BioGRID) [PMID 20618440, 36931259]; ZER1 (BioGRID) [PMID 33961781]; ZNF484 (IntAct/BioGRID) [PMID 30021884].
KRT8 interacts with ZNF704 (IntAct/BioGRID) [PMID 30021884]; ZNF708 (IntAct/BioGRID) [PMID 30021884]; ZNF804B (IntAct/BioGRID) [PMID 30021884]; ZRANB1 (BioGRID) [PMID 35944360].
KRT8 is in a complex with KRT18 (IntAct) [PMID 10852826, 14681455, 26181054].